microRNA set: GO0006572 tyrosine catabolic process
Species: Homo sapiens
Database: miEAA, miRWalk GO mature

microRNAs (7):
- hsa-miR-1-3p
- hsa-miR-24-3p
- hsa-miR-26b-5p
- hsa-miR-335-5p
- hsa-miR-34a-5p
- hsa-miR-375-3p
- hsa-miR-93-5p
